PIP3(18:1(9Z)/20:3(8Z,11Z,14Z))
Homo sapiens, Harmonizome dataset HMDB Metabolites of Enzymes

Link: http://www.hmdb.ca/metabolites/HMDB10161
Set type: metabolite
Association: protein-metabolite associations by manual literature curation
Measurement: association by literature curation

Genes (81):
ACAP1, ASAP1, ATP10A, ATP10B, ATP10D, ATP11A, ATP11B, ATP11C, ATP8A1, ATP8A2, ATP8B1, ATP8B2, ATP8B3, ATP8B4, ATP9A, CAVIN2, CNGA4, INPP5D, INPPL1, PIGA, PIGB, PIGC, PIGF, PIGG, PIGH,
PIGL, PIGM, PIGN, PIGO, PIGQ, PIGS, PIGT, PIGU, PIGV, PIGW, PIGX, PIGY, PIGZ, PIK3C3, PIK3CA, PIK3CB, PIK3CD, PIK3CG, PIP4P1, PIP4P2, PISD, PITPNA, PITPNB, PITPNC1, PITPNM1,
PITPNM2, PITPNM3, PLA1A, PLCB1, PLCB2, PLCB3, PLCB4, PLCD1, PLCD3, PLCD4, PLCE1, PLCG1, PLCG2, PLCH1, PLCH2, PLCXD1, PLCXD2, PLCXD3, PLCZ1, PLEKHA8, PLSCR1, PLSCR2, PLSCR3, PLSCR4, PLSCR5,
PLTP, PREX1, PTDSS1, PTDSS2, PTEN, TPTE2
